GO term: long-chain fatty acyl-CoA hydrolase activity
Species: Pseudomonas aeruginosa PAO1
Database: Gene Ontology annotations
Description: Catalysis of the reaction: a long-chain fatty acyl-CoA + H2O = a long-chain fatty acid + CoA + H+. A long-chain fatty acid has an aliphatic tail containing 13 to 22 carbons.
Identifier: GO:0052816
Parent terms: is a fatty acyl-CoA hydrolase activity
Aspect: molecular function
Evidence codes: IBA biological aspect of ancestor

Genes annotated directly: enables, IBA (5):
PA0449, PA2693, PA3741, PA5371, PA5519
